Organism: Homo sapiens
Source: miEAA, miRTarBase mature

microRNAs (4):
hsa-miR-6858-3p hsa-miR-3194-5p hsa-miR-335-5p hsa-miR-505-5p

microRNA set: ZNF280D
